Organism: Mus musculus
Source: Gene Ontology annotations
Aspect: biological process
Evidence codes: IEA electronic annotation; IMP mutant phenotype; ISO sequence orthology

Genes annotated directly (4):
- Aurkb (aurora kinase B): involved in, IEA; ISO
- Mis12 (MIS12 kinetochore complex component): acts upstream of or within, IMP PMID:32341029
- Akap8l (A kinase anchor protein 8-like): involved in, ISO
- Akap8 (A kinase anchor protein 8): involved in, IEA; ISO

Further genes annotated to more specific terms (51):
- Calm2 (calmodulin 2)
- Ube2a (ubiquitin-conjugating enzyme E2A)
- Abcb1b (ATP-binding cassette, sub-family B member 1B)
- Atr (ataxia telangiectasia and Rad3 related)
- Taf2 (TATA-box binding protein associated factor 2)
- Skp2 (S-phase kinase-associated protein 2)
- Chek2 (checkpoint kinase 2)
- Lats1 (large tumor suppressor)
- Fbxl15 (F-box and leucine-rich repeat protein 15)
- Wee1 (WEE 1 homolog 1 (S. pombe))
- Cdk2 (cyclin dependent kinase 2)
- Calm3 (calmodulin 3)
- Dbx2 (developing brain homeobox 2)
- Plcb1 (phospholipase C, beta 1)
- Tpd52l1 (tumor protein D52-like 1)
- Plk1 (polo like kinase 1)
- Kat14 (lysine acetyltransferase 14)
- Cdc25a
- Ccnb2 (cyclin B2)
- Calm1 (calmodulin 1)
- Ccny (cyclin Y)
- Cdk10 (cyclin dependent kinase 10)
- Cdk4 (cyclin dependent kinase 4)
- Mastl (microtubule associated serine/threonine kinase-like)
- Chek1 (checkpoint kinase 1)
- Arpp19 (cAMP-regulated phosphoprotein 19)
- Birc5 (baculoviral IAP repeat-containing 5)
- Ppm1d (protein phosphatase 1D magnesium-dependent, delta isoform)
- Fbxl7 (F-box and leucine-rich repeat protein 7)
- Usp22 (ubiquitin specific peptidase 22)
- Kdm8 (lysine (K)-specific demethylase 8)
- Cdc25c
- Ccna2 (cyclin A2)
- Brsk2 (BR serine/threonine kinase 2)
- Cdk14 (cyclin dependent kinase 14)
- Cdc25b
- Cdc20
- Ensa (endosulfine alpha)
- Ndc80 (NDC80 kinetochore complex component)
- Nes (nestin)
- Cdk6 (cyclin dependent kinase 6)
- Cit (citron)
- Nek2 (NIMA (never in mitosis gene a)-related expressed kinase 2)
- Brsk1 (BR serine/threonine kinase 1)
- Wnt10b (WNT family member 10B)
- Abcb1a (ATP-binding cassette, sub-family B member 1A)
- Ccdc57 (coiled-coil domain containing 57)
- Ush1c (USH1 protein network component harmonin)
- Etaa1 (Ewing tumor-associated antigen 1)
- Cdk1 (cyclin dependent kinase 1)
- Foxm1 (forkhead box M1)

GO term: cell cycle G2/M phase transition
The cell cycle process by which a cell in G2 phase commits to M phase.
Identifier: GO:0044839
Parent terms: is a cell cycle phase transition
Child terms with annotated genes: G2/M transition of mitotic cell cycle (49); G2/MI transition of meiotic cell cycle (2)
